# PMC175791__F10

Organism: Homo sapiens
Source: Harmonizome dataset PFOCR Pathway Figure Associations 2023
Set type: pathway

Differential regulation of NFAT and SRF by the B cell receptor via a PLCG-Ca2+-dependent pathway (Pathway Figure Optical Character Recognition, )

Genes (7):
- BCR (BCR activator of RhoGEF and GTPase)
- BTK (Bruton tyrosine kinase)
- CDC42 (cell division cycle 42)
- LYN (LYN proto-oncogene, Src family tyrosine kinase)
- RHD (Rh blood group D antigen)
- SRF (serum response factor)
- SYK (spleen associated tyrosine kinase)

Study: PMC175791
Link: https://pfocr.wikipathways.org/figures/PMC175791__F10.html
